# positive regulation of inositol trisphosphate biosynthetic process

Organism: Bos taurus
Source: Gene Ontology annotations
Aspect: biological process
Evidence codes: IEA electronic annotation

Any process that activates or increases the frequency, rate or extent of the chemical reactions and pathways resulting in the formation of inositol trisphosphate.

Genes annotated directly (3):
- GPER1 (G protein-coupled estrogen receptor 1): involved in, IEA
- LHCGR (luteinizing hormone/choriogonadotropin receptor): involved in, IEA
- P2RY6 (pyrimidinergic receptor P2Y6): involved in, IEA

Identifier: GO:0032962
Synonyms: positive regulation of inositol trisphosphate anabolism; positive regulation of inositol trisphosphate biosynthesis; positive regulation of inositol trisphosphate formation; positive regulation of inositol trisphosphate synthesis; positive regulation of IP3 biosynthesis; positive regulation of IP3 biosynthetic process
Parent terms: is a regulation of inositol trisphosphate biosynthetic process; is a positive regulation of inositol phosphate biosynthetic process
Regulates: positively regulates inositol trisphosphate biosynthetic process
